# microphthalmia

Organism: Homo sapiens
Source: Enrichr library OMIM Disease
Set type: genes associated with a disease
Resource: http://www.omim.org/downloads

Genes (19):
- MCOPCB2 (Microphthalmia, colobomatous, 2)
- BMP4 (bone morphogenetic protein 4)
- BCOR (BCL6 corepressor)
- MCOPCB1 (Microphthalmia, colobomatous, 1)
- MCOP1 (microphthalmia, autosomal recessive)
- SNX3 (sorting nexin 3)
- MCOPCT1 (cataract, congenital, with microphthalmia)
- HCCS (holocytochrome c synthase)
- MCOPS4
- CRYBA4 (crystallin beta A4)
- SHH (sonic hedgehog signaling molecule)
- STRA6 (signaling receptor and transporter of retinol STRA6)
- SOX2 (SRY-box transcription factor 2)
- OTX2 (orthodenticle homeobox 2)
- MFRP (membrane frizzled-related protein)
- NAA10 (N-alpha-acetyltransferase 10, NatA catalytic subunit)
- RAX (retina and anterior neural fold homeobox)
- VSX2 (visual system homeobox 2)
- SIX6 (SIX homeobox 6)
